Organism: Homo sapiens
Source: ChEA3, ReMap ChIP-seq library
Content: genes near the strongest ChIP-seq peaks of the factor, merged over experiments

Putative targets (1447):
MIDN CIRBP ATP5F1D PHPT1 MAMDC4 AJM1 TNFRSF6B CBARP CIRBP-AS1 TAS1R3 MIR6789 SF3A2 PLEKHJ1 MIR1227 AMH MIR4321 CPTP INTS11 MIR4292 FAM174C ZGPAT EDF1 MIR6808 METRN ARFRP1
ANTKMT MIR6727 HAGHL CCDC78 FBXL16 GAMT ACAP3 PUSL1 DAZAP1 DNAJC4 VEGFB MED16 RNU6-9 R3HDM4 TNFRSF4 TRPT1 NUDT22 KISS1R DNASE1L2 FKBP2 DVL1 E4F1 LINC01977 OAZ1 JSRP1
ARID3A MIR3187 SDF4 B3GALT6 PGP PPP1R14B SAMD11 ARHGDIA TNFRSF18 NPB MIR661 BRICD5 WDR24 MIR4745 PCYT2 ALYREF MIR126 ANAPC11 CBX4 PLPPR3 REXO1 FAAP20 NUBP2 ARHGAP45 RPS15
KLF16 EME2 MRPS34 JMJD8 P4HB GPT SIRT7 PLCB3 MIR6848 AZU1 NME3 PPP1R16A FOXH1 POLR2E C1QTNF12 MAFG MILIP BAHCC1 SLC33A2 EGFL7 RHBDL1 MIR6726 STUB1 RHOT2 MIR4740
C19orf25 APC2 IER2 STX10 EFNA2 NHLRC4 PIGQ WDR90 DGAT1 GZMM NACC1 PIEZO1 PNPLA2 TRMT1 CRACR2B CBX8 FASN NOC2L MLST8 NDUFS7 DUS1L CDC34 KLHL17 SNORA52 TRMT2A
PIDD1 MIR6775 RPLP2 RANBP1 PTBP1 MCRIP2 BBC3 MIR6816 METTL26 KIFC2 HRAS LRRC56 ZFTRAF1 CD151 GPX4 SPSB3 CIAO3 RAB40C LYL1 SEMA4C RECQL4 PRKCZ-AS1 LRRC14 GNG13 PRR35
IGFALS SCRT1 CFD AGPAT2 SNORA77B WFIKKN1 MXRA8 REEP6 PCSK4 MIR3190 PRTN3 TIGD5 ACTG1 PRR25 EEF1D JUNB ZDHHC8 PEAK3 MIR23A MIR6846 FSCN2 MIR27A MIR5684 MIR24-2 ELANE
SLC25A22 RTEL1-TNFRSF6B SMPD5 PLEKHN1 MKNK2 PANO1 GNB2 SLC26A1 OPLAH ABCA7 NAPRT LTBP3 QRFP PTOV1-AS2 CASKIN1 ICAM5 GATA2-AS1 RNF208 RTEL1 SCNN1D UBE2J2 LINC01786 SLC34A3 TUBB4B CYSRT1
STMN3 FERMT3 RNF224 MROH6 BSG PRDX2 SCYL1 POLR2L CCDC9 FASTK PLEC TSPAN4 RNH1 EMD IDUA SSBP4 DGKQ TTLL10-AS1 FLNA PYCR1 ECI1 GATA2 MNT BTBD2 FGFRL1
KCNH2 TONSL TMUB1 ICAM4 CNN2 MIR4761 TPGS1 GIGYF1 MIR4749 NRARP TBC1D17 RPUSD1 MIR4722 RPL10 CHTF18 SKI NOXA1 EXD3 RNU6-2 CXXC5-AS1 PNKP GRIN3B TMEM259 EXOSC4 RNASEH2A
AKT1S1 RFNG MC1R SLC52A2 FSCN1 ZNRD2-DT ZNRD2 LRRC24 TONSL-AS1 AGAP3 CIMIP2A TUBB3 CATSPERQ RHOF MIR6847 LINC01089 SETD1B CTU2 RNF166 WDR18 ZBTB7A HMGA1 UQCC4 GPS1 RASSF7
UNKL CLDN6 TBC1D24 LMNTD2 MIR6893 CEND1 SNORA70 ANKRD39 CDK5 FAM89B TNFRSF12A PTOV1-AS1 ANKRD23 NDOR1 TMEM203 THOC6 CERS1 HCFC1R1 MIR6835 PKMYT1 CXXC5 TRAF2 DDX39A PYCR3 NDUFA11
GDF1 SLC4A2 GPAA1 TOR4A HMG20B TBX1 PTOV1 RNF126 GREP1 TPRN VMAC GPR137 MYADML2 MFSD12 C8orf82 LINC02908 CRIP2 NOS3 STPG3 ABCA2 TTLL10 PANK4 CLDN9 NTN3 ABHD17A
FUT7 ISG15 HES4 CCDC183-AS1 MICALL2 STPG3-AS1 THAP7-AS1 AGRN HES5 CARS2 THAP7 NPDC1 CDT1 SPATA2L TGFBR3L NELFB ING1 LTBP4 MSLNL PLP2 PIM3 PPP1R27 RABL6 PERM1 MIR210
MIR6821 MIR210HG VPS28 ISYNA1 ZGLP1 SNAPC2 FBXL6 SYNGR3 PHF23 DIPK1B LINGO3 MIR5189 CCDC154 EHBP1L1 SNAI3 VPS9D1-AS1 GFER NOXO1 LINC01970 RN7SL381P MIR1909 RAC3 GABARAP SMIM1 MGAT4B
SLC39A3 DCXR LRRC45 TMEM198 CENPX SQSTM1 CHPF MCRIP1 ENTPD2 BCOR UFSP1 CTXN1 FSTL3 CD7 MIR4750 USF2 IER5L MAP2K7 MIR429 NME4 ADSS1 BICDL2 FAAP100 SRRT PAQR4
ENTPD8 CAPS MIR6875 P2RX6 SMIM29 HNRNPF NANOS3 KDM6B ZNF276 DVL2 ARVCF TRIP6 CCDC85B FIBP VPS9D1 FDX2 MIR200A PSD TANGO2 FBXL15 CLIC3 FGF22 HCN2 SIX5 TMEM250
MIR200B GIPC3 ASIC3 TEKTIP1 IL40 MALAT1 ADAMTSL5 DM1-AS DECR2 PGAP6 CRIP1 TAFAZZIN AURKAIP1 YIPF2 TIMM29 UNC13D ATP8B3 ACTL6B TMC6 MRPL12 PRICKLE3 SNORD3J MIR6768 ZFP36 MPG
HEXIM1 ZFPM1 LINC01451 PAXX DNASE1L1 PHRF1 TMC8 RHBDF1 CBFA2T3 PTMA MIR4530 RNF223 ACTB CTSW PDLIM7 MIR3132 LINC01836 NACC2 SNAI3-AS1 MVD RN7SL574P HSF1 MAGIX CYC1 SLC39A4
TLCD1 TMEM88 TBL3 ADCK5 BOP1 NEK8 SSNA1 ANAPC2 SAPCD2 TACC3 ASIC4 ADM2 PLCD3 TMEM129 SLC67A1-AS LINC01971 ELP5 MIR939 ACHE ZNF598 CPSF1 NPW MIR1244-1 MIOX MIR3176
EFEMP2 FLNC SLC25A10 EFNA3 ACBD4 MIR1234 MIR6088 MIR6849 MSLN MICOS13 METRNL PKN1 TEDC2 EFNA4 PLEKHG2 SNORD4B PPFIA3 BHLHE40-AS1 C19orf73 CTDNEP1 HSD11B1L KREMEN2 SNORD42A WDR81 CYB5D1
HOXC-AS1 FIBCD1 POLRMT MIR22HG BHLHE40 SNORA17A MIR4479 HAMP TNRC18 TCEA2 MIR662 SOX18 HOXC-AS2 CYBA SNORD68 MIR7155 SNORD4A SLC67A1 TEDC1 DRD4 PAM16 ICAM1 RPL13 CCDC88B MIR22
MMP25 MPND CDC37 XRCC3 NOTUM SNHG7 SBF1 PHLDA2 ZFYVE21 COPE LIME1 CTDSP1 LRRC25 HOXC9 CNIH2 LRRC8E STAP2 NOL3 HSP90AB1 GSDMD GNB1L HOOK2 RTL10 DDX49 GFUS
RNF151 LCNL1 HSF4 RN7SL219P FOSL1 DDIT4-AS1 FUOM GRINA SNORD42B UBE2M HOXC8 MZF1-AS1 DDIT4 LIN7B RPS6KB2-AS1 FGFR3 RPS6KB2 CHMP2A PDE4A PABPN1L MIR4666A GIT1 RNA5SP463 UAP1L1 MIR671
DNASE2 CPNE7 HOXB8 CCDC188 GATD1 ANKRD13B FOSB PTPRCAP SNORA78 RGL2 TNFRSF14 SNHG9 RPL23A ATP6V0C RPS2 MIR301B MIR130B MIR4647 HOXB9 IRF7 MRPL28 H2BC26 ZBTB7B H2AC25 MIR4257
TLCD2 DNLZ DMPK SCT PPM1F GLIS2-AS1 WBP2 PPP1R18 MIR26B PER1 CDHR5 CUEDC2 MIR1229 GNPTG TSR3 PLXNB3 CBX2 RAB34 TNFRSF14-AS1 GP1BB PFKL ADAMTSL4 RAB1B TRADD TSEN34
BCAP31 ABCD1 MBOAT7 ZFP36L2 MIR6807 POP7 FBXL8 LINC02166 BAD DBP MIR196A2 CFL1 TRAF4 MIR7114 MAF1 SNORA64 NRM TFR2 LINC00896 MIR6786 HOXC4 LINC01126 SLC12A9-AS1 PPP1CA BAIAP3
RPL18 NFKB2 ATG9B NADK APRT FLNC-AS1 LZTR1 SPHK2 TAPBP BAHD1 SLC35B2 PGGHG ATP6V1F SNORA10 KLF1 DIRAS1 HOXB-AS4 CLCN6 HOXC6 TXNRD2 RN7SL619P ADAM15 PPIL2 COMT MIR324
MIR1469 SDF2L1 SURF1 SURF2 SOCS3 RN7SKP150 MXD4 DEAF1 ABCB8 MTHFR VAMP2 PTGDS YIF1A HEXIM2 TRIM28 CHPF2 RNF187 CTSB MIR6834 EGR1 CIC VASN PTCH1 RN7SL525P CDKN1C
CORO1B ACTL10 WDR46 SSPOP MAN1B1-DT AP3D1 MAN1B1 PFDN6 DBN1 TBXA2R SRPK3 SLC2A4RG SLBP TCF25 DOT1L NECAB3 WDR97 TRAF7 CACTIN-AS1 MIR6742 SNHG19 SNORD60 ISOC2 SNORD36C SHARPIN
TMEM105 CCDC106 ZNF467 SNORD36A PRDX5 TRMT112 DOK3 SACK1E PNCK DCST1-AS1 MIR6873 SNORD36B MDC1-AS1 H2AX UQCC5 MIR6813 MIR146B SNORD24 MLXIPL NDUFB10 SLC6A8 ASPSCR1 MAST1 GLIS2 RPL7A
ARHGAP4 MED22 MIR3944 MADCAM1 ABHD16B JUN ZBTB22 NAA10 MUS81 RPS21 HOXB6 SAMD1 RPS6KA4 IFITM5 MIR6794 HOXB3 TMEM151A RAVER1 CCDC183 NT5DC2 TMEM210 PPP1R26-AS1 SYNGR2 MRPS2 RTBDN
SLC17A7 HMBS RPL22 ICMT DNAJB8 ICMT-DT PRAP1 NHERF2 GCDH TRIM8 MIR339 JUN-DT MIR196A1 AMDHD2 TMC4 ZNF628 LMNB2 TPD52L2 MOSPD3 RPL36 CSNK1D ID1 PPP1R26 SEC16A ECHS1
FNDC11 C19orf67 INAFM1 IL17C PHF13 MIR1181 ESRRA C9orf163 SRMS MIR6832 RN7SL473P PCOLCE-AS1 DLG4 MIR3193 CARNS1 HOXC-AS3 MATCAP1 PIERCE1 KCNK4 LAMA5 INF2 MBD3 KLHL21 TLE3 MIR6883
RNF207 HOXB7 LENEP HOXC10 MDC1 ARMC5 RPL3L ZNF581 HES3 SLC25A39 ERCC1 C20orf144 NLRP6 PEX10 RAD23A ZNF580 LMF2 MIR6737 PUS1 GADD45GIP1 RNU6-225P NCAPH2 PROCA1 PRR36 MIR1286
NR2F2-AS1 HELZ2 PITPNM1 P2RY11 PLK5 C20orf204 B3GNT9 UBTF SYNGAP1 SCRIB MIR937 CATSPERZ LRRC26 CEP131 RPS9 LSR SLC22A31 ZBTB45 MDK SLC19A1 CRTC2 CUTA SPACDR MIR612 SNORD37
TUBB RNU7-1 CFAP410 DAPK3 C19orf48P PTK6 RGS19 C12orf57 SNORD105B PCOLCE MIR142 RENBP LTC4S AKT1 OPRL1 BEST2 PFN1 SNORD88C LRRC47 ZBTB42 C2CD2L MIR3621 ABCB6 TMEM277P MIR191
MIR425 NDUFAF3 CARD9 MIR4746 RN7SL477P BCL6 NFKBIE SNORD105 BMI1 PTPN6 LINC02692 CDK2AP2 ERF SNORD88A MIR6886 MIR3189 ENO3 SNORD88B KCNC3 TEPSIN CDK10 SNORA38 HES1 NDUFAF8 E2F1
STK11 MIR4736 KLC2 ADAM8 MED29 GALK1 TMEM80 LINC01391 C20orf181 NEAT1 PPAN SEPTIN5 SOX12 PAF1 RN7SL600P PPAN-P2RY11 FBRSL1 SYP-AS1 NR1H2 ZIC2 SKIDA1 CA11 SOCS2-AS1 PTP4A3 NOP53
CREB3L4 LINC01775 MIR6800 DALRD3 MLLT10 NR2F2 ANKMY1 IRF4 MIR6515 SECTM1 ALDH16A1 DAND5 CCDC116 HSPA1A HSPA1B TAGLN2 PIH1D1 B3GALT4 PTDSS2 DCST1 EPPK1 DCST2 ATP6AP1 MAG RNPS1
EEF2 EXOC3L4 MEX3D IRF2BP1 HSPA1L FOXO3 C1orf35 MIR4688 SLC39A1 CHRM4 CLDN7 UBE2I HSPB1 DEF8 IFITM2 RN7SL262P SHISA7 ADGRE5 TSPOAP1 MIR6782 GALNS ARL16 KCNK7 NFIC EPS8L2
CCDC27 NAT14 MIR5587 PRRC2A ASPNAT ACADVL DPP7 GPR146 FOXL2 PRSS57 ANKRD9 MIR1306 FOXL2NB DDX41 ANP32A LAGE3 DLL4 CALR GFY APOM MIR3154 FKBP8 BAG6 RNPEPL1 MIR199B
HGS CHMP6 ST6GALNAC6 PUF60 NRSN2 MIR4800 CAPN10-DT CAPN10 PAOX TFAP4 PTH2 SPESP1 MIR3618 SIVA1 MIR4738 MZF1 DNAJB8-AS1 UNK POLR3K NRSN2-AS1 KXD1 TRAPPC2L HRC GDI1 SYP
DMWD PPP1R35 SOCS2 MYRF TBL2 NRBP2 VGF MIR181C PLXNA3 PARP10 TFAP2A-AS1 MIR943 UCKL1 ANGPTL6 H3-3B CALY CABP4 MIR3620 DHX16 SERTAD1 MIR181D CDK9 MIR3960 FPGS DPAGT1
SPATC1 MRPL55 FAHD1 ZNF843 ANO9 GPR152 U2AF2 FAM50A MIR6845 PHF1 PRR19 SURF4 NOL4L SNRNP25 PPM1N GET4 IFITM1 EPHB4 YIF1B STKLD1 YDJC HAGH MIR6787 RBM38 ZNF784
MPV17L2 SBNO2 IFI30 RN7SL838P MIR7108 RASGRP2 RABEP2 LINC01770 SLC35E2A MIR185 LONP1 VWA1 RN7SKP175 RER1 SOX8 DAXX MORN1 CATSPERD LMF1 KCNK6 NTHL1 C6orf47-AS1 PIK3R2 RN7SL549P MAP2K3
TSC2 EIF3G WDR6 TMEM141 SERTAD3 SLC12A9 TGFB1I1 MIR6858 LSM2 MMP25-AS1 ORAI2 ZNF778 SSC5D UBL4A MIR4673 EHD1 CUX1 LINC00677 LCN10 SNHG32 ATG9A CD19 ANKZF1 SLC16A3 EXOC3L1
ZC3H3 YY1 ELOB UCKL1-AS1 TSSK3 PAFAH1B3 LINC00205 DUS3L POFUT2 HOXB5 CATSPERG C6orf47 TNFAIP2 ZIC5 COMMD3-BMI1 CCDC194 ST6GALNAC4 PPDPF SHKBP1 SNORD48 TCF3 MAP1S MIF4GD MAZ DENND4B
SPACA4 MAN2A2 HAPSTR1 RN7SL236P LINC01342 KLK1 RAP1GAP TSPOAP1-AS1 SNORD23 MCOLN1 RN7SL215P MIR637 NR4A2 MIR4487 ATXN7L3 PPP4C TMEM151B COMMD3 RUNDC3A-AS1 ZNF358 MIR192 SLC7A5 NQO2 C11orf68 SH2D3C
LINC01011 MIR194-2 FARSA DRAP1 ATP2A3 BBLN MIR3186 MAP3K6 ATP5ME NSMF CLDN15 KMT5A SNORD118 KLF10 ZNF487 DIDO1 MARCKSL1 MIR1199 LKAAEAR1 ID3 TRIM11 GID8 MIR6752 SLC11A1 NEMP1
ZNF367 NAB2 ABHD15 STIP1 TSEN54 MIR150 LLGL2 MYL5 SCRN2 ZCWPW1 MIR4653 TRPM4 CASKIN2 E2F4 MIR3677 TTLL12 TAF6 CNPY4 MBLAC1 DNM1 CIZ1 ICAM3 TRIM47 MEPCE MIR194-2HG
HOTAIR MIR4656 DHH FARSA-AS1 SGMS1-AS1 TALDO1 TIMM44 ATN1 ADAMTSL4-AS1 VPS52 RPS18 EEF1AKMT4-ECE2 PRRT2 SGMS1 RTN2 ALG3 GSK3A ZNF747 SSR4 SCO2 CLDN5 SYCE2 PRKACA MISP3 TSC22D4
MIR6790 SLC10A3 GPR153 SCARNA22 SNORD35B JADE2 ID2-AS1 UBXN6 GADD45B UBA52 MIR5695 SNORD52 SIN3A GMPPA JOSD2 TBC1D10C ZNF764 SCARF2 GRIN1 SLC7A4 GTF2F1 PCNT C21orf58 RAB3A ZNF512B
TIMM13 CAMK2N2 RPS11 GFOD3P MIR6885 ZNF48 ID2 FCGRT ASPDH TP53I13 GPSM1 ALKBH4 STX1A LRWD1 FOSL2 LENG1 IDH3G FLAD1 TBX6 CYP27B1 CDK4 EEF1AKMT3 RNU6-236P FLYWCH2 HOXC11
GRN IMPDH2 RNU6-244P MIR6722 LINC01962 CCDC57 RNF44 CDHR2 DUSP28 AXIN1 ALDOA TMEM134 MARCHF9 SLC39A13 SLC25A11 VESTAR CSNK2B TMEM278 MIR7113 MIR4691 ENTREP3 NDUFS8 MAP3K11 ZNHIT2 LINC02482
SUMO3 FES PIP5KL1 LRCOL1 C19orf33 PCNX3 RAB40B PRKD2 METTL1 TCIRG1 RAB26 LCN2 RNF167 ZNF213-AS1 SPAG7 ZFAND2B AVPR2 MIR6750 TMEM107 RPS19BP1 P2RX2 JTB AUP1 AIP ATF4
ACP4 TM7SF2 UQCR11 HAUS3 MIR5090 BST2 BISPR MVB12A HOXB4 POLN SNORD32A SNORD33 SNORD34 SNORD35A NR2F6 HTRA2 RPL13A OTUB1 VPS11 MIR940 MIR10A IRF2BP2 SCAMP3 SP6 MIR6855
LINC00963 PNPLA6 MIR4754 RAB11FIP3 EVA1B LAMA5-AS1 C1orf159 RPS5 SLC49A3 TRIB3 MIR1237 PRXL2B RNF225 MYO1C ZBTB46 PLCH2 MIR1908 PRX ACOT7 ZFYVE28 SLC34A1 PSPN

Transcription factor: HMGN3 (high mobility group nucleosomal binding domain 3)
